cpb
Homo sapiens, Harmonizome dataset GeneRIF Biological Term Annotations

Set type: biological term
Association: gene-biological term associations from literature-supported statements describing functions of genes
Measurement: association by literature curation

Genes (22):
APOE CCL3 CCL4 CPB1 CPB2 CPO CTNNB1 CX3CL1 CXCL8 EGF F3 FOXP3 IL6 ITGA2B MAPK1 MAPK3 MMP2 MMP9 NDUFB2 NOS3 TNF VCAM1
